Organism: Rattus norvegicus
Source: Gene Ontology annotations
Aspect: biological process
Evidence codes: IEA electronic annotation; ISO sequence orthology

Genes annotated directly (6):
- Vegfa (vascular endothelial growth factor A): acts upstream of or within, ISO
- Mir9-3 (microRNA 9-3): acts upstream of, ISO
- Mir9-2 (microRNA 9-2): acts upstream of, ISO
- Mir9-1 (microRNA 9-1): acts upstream of, ISO
- Vegfc (vascular endothelial growth factor C): acts upstream of or within, ISO | involved in, ISO
- Ccbe1 (collagen and calcium binding EGF domains 1): involved in, IEA; ISO

GO term: positive regulation of lymphangiogenesis
Any process that activates or increases the frequency, rate or extent of lymphangiogenesis.
Identifier: GO:1901492
Synonyms: positive regulation of lymph vessel formation; up regulation of lymph vessel formation; up regulation of lymphangiogenesis; up-regulation of lymph vessel formation; up-regulation of lymphangiogenesis; upregulation of lymph vessel formation
Parent terms: is a positive regulation of developmental process; is a regulation of lymphangiogenesis
Regulates: positively regulates lymphangiogenesis
